mll5
Homo sapiens, Harmonizome dataset GeneRIF Biological Term Annotations

Set type: biological term
Association: gene-biological term associations from literature-supported statements describing functions of genes
Measurement: association by literature curation

Genes (7):
CDCA8, CDK1, E2F1, HCFC1, KMT2D, KMT2E, NCR2
